Relations of Homo sapiens LINC03040 in MSigDB transcription factor motif sets, through Pathway Commons

LINC03040 has its expression controlled by E4F1; ETS1; ETS2; LEF1; NF1; PAX4; PITX2; SPI1; SREBF1.